Phenotype: dauer development phenotype
Species: Caenorhabditis elegans
Database: WormBase phenotype annotations
Description: Any variation in the processes that govern development of the dauer larva, a developmentally arrested, larval stage that is specialized for survival under harsh, or otherwise unfavorable, environmental conditions. In C. elegans this is an alternative third larval stage.
Identifier: WBPhenotype:0000308
Synonyms: dauer development abnormal; dauer development variant
Parent terms: is a larval development variant; is a dauer larva physiology variant
Child terms with annotated genes: dauer recovery variant (18); dauer formation variant (252); dauer induction variant (77)

Genes whose perturbation gives this phenotype (37):
- age-1 (Phosphatidylinositol 3-kinase age-1): (allele) WBPaper00003347
- akt-1 (Serine/threonine-protein kinase akt-1): (allele) WBPaper00031480; (RNAi) WBPaper00031480
- atg-18 (Autophagy-related protein 18): (RNAi) WBPaper00006070
- atg-7 (Ubiquitin-like modifier-activating enzyme ATG7): (RNAi) WBPaper00006070
- bec-1 (Beclin homolog): (RNAi) WBPaper00006070
- C15F1.13 (ncRNA): (allele) WB:WBVar00249804
- cam-1 (Tyrosine-protein kinase receptor cam-1): (allele) WBPaper00003653
- cdh-12 (Cadherin domain-containing protein): (allele) WBPaper00031480
- cki-1 (Cyclin-dependent kinase inhibitor 1): (RNAi) WBPaper00003201
- cut-6 (Cuticlin-6): (RNAi) WBPaper00006072
- daf-12 (Nuclear hormone receptor HR3;Nuclear hormone receptor family member daf-12): (RNAi) WBPaper00031897
- daf-15 (Raptor N-terminal CASPase-like domain-containing protein): (allele) WBPaper00001035
- daf-2 (Insulin-like receptor subunit beta;Protein kinase domain-containing protein;receptor protein-tyrosine kinase): (allele) WBPaper00031480
- daf-28 (uncharacterized protein): (allele) WBPaper00001923; (allele) WBPaper00031897
- daf-36 (Cholesterol 7-desaturase): (allele) WBPaper00031480
- daf-9 (3-ketosteroid oxygenase;Cytochrome P450): (allele) WBPaper00001035; (allele) WBPaper00005086; (allele) WBPaper00031480
- eak-3 (Enhancer of AKt-1 null): (allele) WBPaper00031480
- eak-4 (Protein eak-4): (allele) WBPaper00031480
- eak-6 (Tyrosine-protein phosphatase non-receptor type eak-6): (allele) WBPaper00031480
- eak-7 (MTOR-associated protein MEAK7): (allele) WBPaper00036472
- fkb-3 (peptidylprolyl isomerase): (RNAi) WBPaper00005073
- ftt-2 (14-3-3 domain-containing protein;14-3-3-like protein 2): (RNAi) WBPaper00028791
- hpd-1 (4-hydroxyphenylpyruvate dioxygenase): (RNAi) WBPaper00005813
- hsb-1 (Heat shock factor-binding protein 1): (allele) WBPaper00036472
- hsd-2 (3-beta hydroxysteroid dehydrogenase/isomerase domain-containing protein): (allele) WBPaper00067729
- let-277: (allele) WB:WBVar00088646
- lgg-1 (Protein lgg-1): (RNAi) WBPaper00006070
- M117.3 (14-3-3 domain-containing protein): (RNAi) WBPaper00028791
- mrp-5 (Multidrug resistance-associated protein 5): (RNAi) WBPaper00005813
- nhr-23 (Nuclear hormone receptor family member nhr-23): (RNAi) WBPaper00006412
- nhr-25 (Nuclear hormone receptor family member nhr-25): (RNAi) WBPaper00006412
- nhr-41 (Nuclear Hormone Receptor family;Nuclear hormone receptor E75;Nuclear receptor): (RNAi) WBPaper00006412
- nhr-85 (Nuclear hormone receptor family member nhr-85): (RNAi) WBPaper00006412
- par-5 (14-3-3 domain-containing protein;14-3-3-like protein 1): (RNAi) WBPaper00028791
- sdf-9 (Protein sdf-9): (allele) WBPaper00031480
- sod-1 (Superoxide dismutase): (allele) WB:WBVar00249804; (allele) WB:WBVar00249811
- unc-51 (Serine/threonine-protein kinase unc-51): (RNAi) WBPaper00006070

Further genes annotated to more specific terms (267):
21ur-12283, 21ur-13012, 21ur-2713, 21ur-7573, aak-1, aak-2, aap-1, abu-1, abu-14, abu-15, abu-6, abu-7, abu-8, ain-1, ain-2, akt-2, ant-1.1, appg-1, aqp-2, arf-1, atgl-1, atp-2, bar-1, bpnt-1, brp-1,
bus-19, C05D2.11, C08A9.3, C10C5.4, C39D10.7, C47E8.11, calu-1, cat-6, ccb-1, ceh-60, cep-1, cha-1, che-1, che-10, che-11, che-12, che-13, che-14, che-2, che-3, che-6, clc-1, cmk-1, col-119, col-121,
col-19, cpr-1, cpt-5, cri-3, ctsa-1.2, cyp-35A3, D1007.20, D2092.13, daf-1, daf-10, daf-11, daf-14, daf-16, daf-18, daf-19, daf-22, daf-25, daf-26, daf-29, daf-3, daf-30, daf-31, daf-32, daf-33, daf-34,
daf-35, daf-37, daf-4, daf-41, daf-5, daf-6, daf-7, daf-8, dct-14, dct-17, dct-5, din-1, dyf-1, dyf-11, dyf-2, dyf-3, dyf-4, dyf-5, dyf-6, dyf-7, dyf-9, E02C12.8, eat-3, ech-2, edc-3,
eef-2, egl-4, egl-40, egl-8, exp-1, F02E8.9, F30H5.3, F35E12.10, F35E12.9, F44D12.8, F45D3.4, F47B8.3, F47B8.4, F52E1.5, F59B1.2, fat-1, fath-1, fbxl-1, fem-2, flp-1, flp-10, flp-11, flp-17, flp-18, flp-2,
flp-21, flp-25, flp-26, flp-34, flp-6, flp-8, gck-2, glc-4, glp-1, gpa-2, gpa-3, hcf-1, hen-1, hlh-25, hmr-1, hpo-15, hsd-1, hsf-1, hsp-90, ins-18, ins-23, ins-32, ins-35, ist-1, K08H10.17,
kel-8, kin-29, lap-1, lbp-6, lea-1, let-298, let-363, lim-4, lin-26, lin-41, linc-109, lys-1, lys-8, maco-1, mars-1, math-33, mec-1, mec-8, metl-13, mfb-1, mig-6, mir-353, mks-6, ncr-1, nmgp-1,
npr-39, nsy-1, num-1, oga-1, ogt-1, osm-1, osm-3, osm-5, osm-6, pdhk-2, pdk-1, pdp-1, pgph-1, pgph-2, pgph-3, pkc-1, pptr-1, pptr-2, pqn-13, pqn-2, pqn-71, pqn-74, ptp-2, qui-1, R13H8.3,
R13H8.4, R13H8.5, R13H8.6, rict-1, rle-1, rpl-24, rps-3, rsa-1, sbt-1, scd-2, scrm-1, scrm-6, set-4, sgk-1, sgo-1, sgt-1, shk-1, skr-8, skr-9, sma-2, sma-20, snfc-5, sod-2, sod-3, srbc-64,
srbc-66, srh-100, str-2, strm-1, sur-6, swsn-1, T22D1.5, tatn-1, tax-2, tax-4, tba-5, tomm-40, tph-1, ttbk-3, ttbk-4, ttbk-5, ttbk-7, ttx-1, ufm-1, unc-104, unc-119, unc-17, unc-3, unc-31, unc-43,
unc-52, unc-60, unc-84, vab-1, vab-3, vps-18, vrp-1, W03G1.5, W07E11.1, xpa-1, Y38C1AA.6, Y39B6A.1, Y48G1A.8, Y69H2.3, ZK1290.18, ZK896.5, ZK973.8
